Organism: Homo sapiens
Source: Harmonizome dataset TargetScan Predicted Nonconserved microRNA Targets
Set type: microRNA
Association: target gene-microRNA associations predicted using nonconserved miRNA seed sequences
Measurement: association by computational motif search

Genes (270):
SIRPD, MAD2L1BP, KRTAP20-3, CCN4, MYLK3, FGD2, TADA1, HAPSTR1, APOC2, TBXA2R, COL4A5, ACP3, NCK1, LARP1B, ALG13, C14orf180, TUBGCP2, B3GAT1, UBASH3A, TIMP2, ACTR10, AMBP, PGAM1, RPRD2, DDN,
NECAB3, PTBP3, CNKSR2, ACLY, C14orf93, TLR4, PPP2R2B, SRD5A3, RGS5, NOTCH2, KCNA10, TMEM163, LIF, KCTD15, LRGUK, MGAM, GNAT1, C2CD2, ECE2, VEGFC, CCN5, ALAS2, NRM, RNF187, ADIG,
LRRN4, LRP2, TARS3, GAPDHS, DSG1, PAFAH1B2, SLX1A, SLX1B, RBSN, USP22, RUBCN, EXOSC2, ZNF341, SNIP1, SLC41A2, AGFG2, LRRC32, UBE2Z, TRIM39, NCOR1, TLX3, LHFPL5, ATP6V0E2, NAAA, RET,
SLC11A1, PPP1R16B, XPNPEP2, ELMO1, WDR27, AGO4, KANK2, CCDC137, PKIG, ZNF148, ABTB3, ZMYM3, CD300C, C1QTNF6, NTRK3, TXNIP, PDYN, TNFSF12, CIZ1, DUSP5, NHERF1, CRP, TPMT, NKPD1, CHD2,
MLH3, ZNF664-RFLNA, NKX2-2, KLF14, PLCB3, LZTS1, TAF8, IPO13, LDHD, ADI1, TMEM248, CPNE7, ARFGAP2, TRIM67, RUFY2, NR2E3, RGS11, TIMM50, CPXM2, POMT2, RFLNA, PBXIP1, LRRC10B, CDRT4, JUP,
STAT6, CCR9, ABCG4, MTERF4, PTPA, PPFIA4, PTGIS, GRM5, LRRC8E, EIF2B1, BLCAP, KLF1, PDIA3, BRWD1, PCLO, MYO18A, MYD88, RLIM, C5orf24, SPATA2L, ZBTB10, RAD1, WDR81, BNIPL, ZDHHC8,
SACK1A, COMMD2, RGPD1, XPO6, TAP2, TMLHE, IFT38, MC1R, IQSEC1, ACAP3, ZNF324, CMTM4, RD3, HIC2, ZNF84, CAMKK1, SLC71A2, TNS4, TCF3, UGT3A1, DENND1B, SLC25A36, RELT, RUVBL1, STX18,
FZD4, SIAE, UBA52, PSMA4, AP2B1, TGM3, VOPP1, PRR13, NAXD, TMEM59L, CCL17, IL33R, SCML4, COL26A1, SLC11A2, ELN, WWC1, TLL2, ALDH9A1, SLC6A20, HNF4A, MAFG, CARS1, ZYG11B, EFHD1,
GSTA4, GPSM1, CACNA1D, THRAP3, FBXO10, TUBA8, HDAC11, NXPH4, GBA1, RASSF4, LURAP1, IL18BP, PIK3AP1, VANGL1, ZC3H10, TMEM106A, CDK5R1, SLC17A9, CA12, LIMS3, TBC1D1, STIM1, GPIHBP1, LIMS4, MVK,
PLEC, TIGD6, LRBA, ELAPOR2, DDX19A, CFH, IGSF9B, TRABD, SLC2A2, UBXN10, MMP14, DEFB132, WWP2, SPTBN5, SMARCD1, TMEM63C, CMKLR2, FADD, C17orf58, SPON1, HOXC5, UROC1, NMRK2, TMEM230, NDUFB8,
PSEN1, SPECC1L, VAMP8, COL25A1, UGT3A2, LAMP3, ADGRA2, DECR2, COG6, TMEM169, MEX3C, TRAK1, MEDAG, TTC13, WDR37, CAMTA1, RAE1, BTNL9, ZNF213, RANBP3

Gene set: hsa-miR-711
microRNA 711. microRNAs (miRNAs) are short (20-24 nt) non-coding RNAs that are involved in post-transcriptional regulation of gene expression in multicellular organisms by affecting both the stability and translation of mRNAs. miRNAs are transcribed by RNA polymerase II as part of capped and polyadenylated primary transcripts (pri-miRNAs) that can be either protein-coding or non-coding. The primary transcript is cleaved by the Drosha ribonuclease III enzyme to produce an approximately 70-nt stem-loop precursor miRNA (pre-miRNA), which is further cleaved by the cytoplasmic Dicer ribonuclease to generate the mature miRNA and antisense miRNA star (miRNA*) products. The mature miRNA is incorporated into a RNA-induced silencing complex (RISC), which recognizes target mRNAs through imperfect base pairing with the miRNA and most commonly results in translational inhibition or destabilization of the target mRNA. The RefSeq represents the predicted microRNA stem-loop. [provided by RefSeq, Sep 2009] (NCBI Entrez Gene Database, 100313843)
Link: http://www.targetscan.org/cgi-bin/targetscan/vert_70/targetscan.cgi?mirg=hsa-miR-711
